Cell type: Immature cardiomyocytes (hand2osl low), Heart
Species: Mus musculus
Database: singleCellBase
Papers: Single-Nucleus Sequencing of an Entire Mammalian Heart: Cell Type Composition and Velocity
Tissue: Heart

Markers, PMID 32013057 (36):
Ablim3, Adamts9, Adgrl2, Apbb2, Arhgap31, Ccdc85a, Cd36, Cdh5, Efr3b, Ets1, Fli1, Flt1, Itga6, Kitl, Lims2, Lnx1, Mcf2l, Mgll, Myo10, Nav3, Nrp2, Pdgfd, Pkp4, Podxl, Pparg,
Prkch, Ptpr, Ptprb, Ptprg, Rasgrf2, Sema6a, Shank3, Spata13, Sybu, Tspan13, Zbtb46
